SPG20
Homo sapiens, Harmonizome dataset Pathway Commons Protein-Protein Interactions

spastic paraplegia 20 (Troyer syndrome). This gene encodes a protein containing a MIT (Microtubule Interacting and Trafficking molecule) domain, and is implicated in regulating endosomal trafficking and mitochondria function. The protein localizes to mitochondria and partially co-localizes with microtubules. Stimulation with epidermal growth factor (EGF) results in protein translocation to the plasma membrane, and the protein functions in the degradation and intracellular trafficking of EGF receptor. Multiple alternatively spliced variants, encoding the same protein, have been identified. Mutations associated with this gene cause autosomal recessive spastic paraplegia 20 (Troyer syndrome). [provided by RefSeq, Nov 2008] (NCBI Entrez Gene Database, 23111)

Link: http://www.ncbi.nlm.nih.gov/gene/23111
Set type: interacting protein
Association: protein-protein associations from low-throughput or high-throughput protein-protein interaction data
Measurement: association by data aggregation

Genes (41):
- ACSL3 (acyl-CoA synthetase long chain family member 3)
- ACSL4 (acyl-CoA synthetase long chain family member 4)
- AIFM1 (apoptosis inducing factor mitochondria associated 1)
- APP (amyloid beta precursor protein)
- APPL1 (adaptor protein, phosphotyrosine interacting with PH domain and leucine zipper 1)
- CLTC (clathrin heavy chain)
- COPA (coat protein complex I subunit alpha)
- CPSF7 (cleavage and polyadenylation specific factor 7)
- DAZAP1 (DAZ associated protein 1)
- DYNC1H1 (dynein cytoplasmic 1 heavy chain 1)
- EPS15 (epidermal growth factor receptor pathway substrate 15)
- EWSR1 (EWS RNA binding protein 1)
- HADHA (hydroxyacyl-CoA dehydrogenase trifunctional multienzyme complex subunit alpha)
- HSPA5 (heat shock protein family A (Hsp70) member 5)
- HSPA9 (heat shock protein family A (Hsp70) member 9)
- HSPD1 (heat shock protein family D (Hsp60) member 1)
- HTT (huntingtin)
- ITCH (itchy E3 ubiquitin protein ligase)
- KIF5B (kinesin family member 5B)
- KLC2 (kinesin light chain 2)
- KPNB1 (karyopherin subunit beta 1)
- LMNB1 (lamin B1)
- NUCLEOLIN (nucleolin multifunctional protein)
- PABPC1 (poly(A) binding protein cytoplasmic 1)
- PLIN3 (perilipin 3)
- SF1 (splicing factor 1)
- SMAD2 (SMAD family member 2)
- SMARCE1 (SWI/SNF related BAF chromatin remodeling complex subunit E1)
- SMURF1 (SMAD specific E3 ubiquitin protein ligase 1)
- SMURF2 (SMAD specific E3 ubiquitin protein ligase 2)
- SUMO2 (small ubiquitin like modifier 2)
- TUBA1A (tubulin alpha 1a)
- UBAP2 (ubiquitin associated protein 2)
- UBAP2L (ubiquitin associated protein 2 like)
- UBB (ubiquitin B)
- UBC (ubiquitin C)
- VIM (vimentin)
- WWOX (WW domain containing oxidoreductase)
- WWP1 (WW domain containing E3 ubiquitin protein ligase 1)
- WWP2 (WW domain containing E3 ubiquitin protein ligase 2)
- ZFYVE9 (zinc finger FYVE-type containing 9)
